# abnormal surface ectoderm morphology

Organism: Mus musculus
Source: Mouse Genome Informatics, Mammalian Phenotype annotations of single-gene genotypes

any structural anomaly of the surface (external) layer of ectoderm which begins to proliferate shortly after separation from the neuroectoderm; cells from the surface ectoderm differentiate to form the epidermis; epithelia lining the mouth and nasal cavities; hair follicles and nails; the lacrimal, tarsal, salivary, sebaceous, sweat, and mammary glands, and anterior pituitary gland (adenohypophysis); inner and outer ear structures; the lens, and conjunctival and corneal epithelia; dental enamel; and the apical ectodermal ridge inducing development of the limb buds

Genes whose perturbation gives this phenotype (2):
- Csnk2a1 (casein kinase 2, alpha 1 polypeptide): Csnk2a1<tm1Dcs>/Csnk2a1<tm1Dcs> PMID:17954558
- Ovol2 (ovo like zinc finger 2): Ovol2<tm1Xdai>/Ovol2<tm1Xdai> PMID:16423343

Further genes annotated to more specific terms (8):
Fgf10, Tgfb3, Arhgap29, Cyp4f39, Irf6, Grhl3, Trp63, Ripk4

Identifier: MP:0012532
Synonyms: abnormal external ectoderm morphology
Parent terms: is a abnormal ectoderm morphology
Child terms with annotated genes: abnormal periderm morphology (8)
